postsynaptic signal transduction
Rattus norvegicus, Gene Ontology annotations

Signal transduction in which the initial step occurs in a postsynapse.

Identifier: GO:0098926
Synonyms: postsynaptic signaling pathway
Parent terms: is a signal transduction; part of synaptic signaling
Child terms with annotated genes: acetylcholine receptor signaling pathway (51); postsynapse to nucleus signaling pathway (15)
Aspect: biological process
Evidence codes: EXP inferred from experiment; IDA direct assay; IMP mutant phenotype; ISO sequence orthology

Genes annotated directly (3):
- Nf1 (neurofibromin 1): involved in, EXP (occurs in glutamatergic synapse; occurs in hippocampal formation) PMID:24431436; IDA (occurs in glutamatergic synapse; occurs in hippocampal formation) PMID:24431436; IMP (occurs in glutamatergic synapse; occurs in hippocampal formation) PMID:24431436
- Gabrb3 (gamma-aminobutyric acid type A receptor subunit beta 3): acts upstream of or within positive effect, ISO
- Arrb2 (arrestin, beta 2): involved in, ISO

Further genes annotated to more specific terms (66):
Large1, Prr7, Nrg1, Slurp2, Stat3, Rnf10, Chrnb3, Chrm3, Chrna1, Chrna2, Rgs10, Chrna4, Cdk5r1, Ly6al1, Anxa7, Lypd1, Anks1b, Sorbs2, Ly6g6d, Chrna3, Ache, Chrnb2, Sorbs1, Camk4, Chrm2,
Kpna1, Chrng, Plcb1, Prkcb, Chrm4, Rgs8, Abi1, Chrna5, Chrne, Cabp1, Lynx1, Chrnb1, Oprm1, Gnaq, Chrna9, Pate14, Stim1, Ly6e, Chrnb4, Crkl, Itpr1, Crtc1, Kpna2l1, Hrh3, Nsmf,
Hrh4, Chrna7, Chrnd, Chrna10, Rela, Htt, Ly6g6e, Kpna2, Gna11, Chrm1, Ly6i, Chrna6, Chrm5, Ly6h, Gnai2, Pate14l1
